LINC01139 (long independently transcribed non-coding RNA 1139)
Homo sapiens, LncTarD

Positively regulated targets (3):
- LDHA (lactate dehydrogenase A): Malignant glioma, cell growth(+);cell invasion(+); PMID 28714007
- MYBL2 (MYB proto-oncogene like 2): Hepatocellular carcinoma, ceRNA(miR-30), cell proliferation(-);colony formation(-);cell metastasis(-);; PMID 32115147
- TGFB1 (transforming growth factor beta 1): Ovarian cancer, cell migration(+);cell invasion(+); PMID 30061183

Negatively regulated targets (1):
- MIR1262 (microRNA 1262): Rheumatoid arthritis, sponge, cell invasion(+); PMID 34877935
